# dCDP

Organism: Homo sapiens
Source: Harmonizome dataset HMDB Metabolites of Enzymes
Set type: metabolite
Association: protein-metabolite associations by manual literature curation
Measurement: association by literature curation

A 2'-deoxycytidine phosphate that is the 2'- deoxy derivative of cytidine 5'-diphosphate (CDP). (Chemical Entities of Biological Interest Ontology, CHEBI_28846)

Genes (15):
CMPK1 CMPK2 NME1 NME2 NME3 NME4 NME5 NME6 NME7 RRM1 RRM2 RRM2B UCK1 UCK2 UCKL1

Link: http://www.hmdb.ca/metabolites/HMDB01245
